# Absence of septum pellucidum

Organism: Homo sapiens
Source: Enrichr library DisGeNET
Set type: genes associated with a disease
Resource: https://www.disgenet.org

Genes (35):
B3GALNT2, B4GAT1, COL4A1, CPLX1, CRPPA, CTBP1, DAG1, DHCR24, DOK7, EZH2, FGFR1, FGFR2, FGFRL1, FKRP, FKTN, HCCS, HESX1, HYLS1, KIF7, KRAS, L1CAM, LARGE1, LETM1, MUSK, NSD2,
PHGDH, PIGA, POMGNT1, POMGNT2, POMK, POMT1, POMT2, PSAT1, RAPSN, RXYLT1
